Organism: Dictyostelium discoideum
Source: Gene Ontology annotations
Aspect: molecular function
Evidence codes: IBA biological aspect of ancestor; IEA electronic annotation

Genes annotated directly (1):
- pgl (hypothetical protein): enables, IEA; IBA

GO term: 6-phosphogluconolactonase activity
Catalysis of the reaction: 6-O-phosphono-D-glucono-1,5-lactone + H2O = 6-phospho-D-gluconate + H+.
Identifier: GO:0017057
Parent terms: is a carboxylic ester hydrolase activity
